Organism: Xenopus laevis
Source: Alliance of Genome Resources disease annotations
Evidence codes: IEA electronic annotation

Associated genes (2):
- nexn.L (nexilin F-actin binding protein L homeolog): implicated via orthology, IEA based on NEXN (Hsa)
- nexn.S (nexilin F-actin binding protein S homeolog): implicated via orthology, IEA based on NEXN (Hsa)

Disease: hypertrophic cardiomyopathy 20
A familial hypertrophic cardiomyopathy that has material basis in heterozygous mutation in the NEXN gene on chromosome 1p31.1.
Identifier: DOID:0110326
Synonyms: cardiomyopathy familial hypertrophic 20; CMH20
Parent terms: is a familial hypertrophic cardiomyopathy
